multispecific organic anion transporter mediated transport pathway
Homo sapiens, Rat Genome Database Pathway Ontology annotations

Those metabolic reactions involved in the the elimination of a variety of endogenous anionic substances, xenobiotics and their metabolites from the body, mediated by families of multi-specific transporters.

Identifier: PW:0000383
Parent terms: is a transport pathway for the elimination of drugs, endogenous or exogenous compounds and metabolites; is a organic anion transport pathway
Evidence codes: IDA direct assay; ISO sequence orthology

Genes annotated directly (6):
- SLC22A6 (solute carrier family 22 member 6): ISO PMID:9228014
- SLC22A7 (solute carrier family 22 member 7): ISO PMID:9650585
- SLCO1B1 (solute carrier organic anion transporter family member 1B1): ISO PMID:10838093
- SLCO1C1 (solute carrier organic anion transporter family member 1C1): ISO PMID:11981753
- SLCO4A1 (solute carrier organic anion transporter family member 4A1): IDA PMID:11316767
- SLCO4C1 (solute carrier organic anion transporter family member 4C1): ISO PMID:14993604
